# MP_UMBILICAL_VEIN_STENOSIS

Organism: Mus musculus
Source: MSigDB 2026.2.Mm, Mammalian Phenotype Ontology

abnormal narrowing or constriction of the unpaired umbilical vein that carries oxygenated, nutrient-rich blood from the placenta to the fetus

Members (11):
- 1700067K01Rik (RIKEN cDNA 1700067K01 gene)
- Adm (adrenomedullin)
- Atp11a (ATPase, class VI, type 11A)
- Chst11 (carbohydrate sulfotransferase 11)
- D930028M14Rik (RIKEN cDNA D930028M14 gene)
- Pam (peptidylglycine alpha-amidating monooxygenase)
- Psph (phosphoserine phosphatase)
- Slc25a20 (solute carrier family 25 (mitochondrial carnitine/acylcarnitine translocase), member 20)
- Traf6 (TNF receptor-associated factor 6)
- Trp53bp2 (transformation related protein 53 binding protein 2)
- Zmynd11 (zinc finger, MYND domain containing 11)

Exact source: MP:0012303
